Organism: Mus musculus
Source: TransmiR v3, ChIP-seq

Level 1: binding at a predicted promoter (1):
mmu-mir-101c

Transcription factor: Utp3 (UTP3 small subunit processome component)
